secretory granule membrane
Homo sapiens, Harmonizome dataset GO Cellular Component Annotations 2023

The lipid bilayer surrounding a secretory granule. (Gene Ontology, GO_0030667)

Link: http://amigo.geneontology.org/amigo/term/GO:0030667
Set type: cellular component
Association: gene-cellular component associations from curated gene annotations
Measurement: association by literature curation

Genes (280):
ABCA13, ABCA3, ABCC4, ACP3, ACRBP, ADAM10, ADAM8, ADGRE3, ADGRE5, ADGRG3, AGPAT2, ALDH3B1, ANO6, ANPEP, ANXA7, AP1M1, AP2A2, APLP2, ARL8A, ATAD3B, ATP11A, ATP11B, ATP6AP2, ATP6V0A1, ATP6V0C,
ATP6V1D, ATP8A1, ATP8B4, AZU1, B4GALT1, BRI3, BST1, BST2, C3AR1, C5AR1, CA4, CCDC136, CD109, CD14, CD177, CD300A, CD33, CD36, CD44, CD47, CD53, CD55, CD58, CD59, CD63,
CD68, CD9, CD93, CDC50A, CEACAM1, CEACAM3, CEACAM6, CEACAM8, CHRNB4, CKAP4, CLEC12A, CLEC4C, CLEC4D, CLEC5A, CLU, CMTM6, COPB1, CPNE1, CPNE3, CR1, CUZD1, CXCR1, CXCR2, CYB561, CYB5R1,
CYBA, CYBB, CYSTM1, DBH, DDOST, DEGS1, DGAT1, DIAPH1, DMBT1, DNAJC13, DNAJC5, DOK3, DSC1, DSG1, DSP, DYNC1LI1, DYNLL1, ENPP4, EXOC3, FABP5, FCAR, FCER1G, FCGR2A, FCGR3B, FPR1,
FPR2, FRMPD3, GAA, GLIPR1, GP2, GPR84, HFE, HGSNAT, HLA-B, HLA-C, HMOX2, HVCN1, ICA1, IGF2R, IQGAP1, IQGAP2, IRAG2, ITGA2B, ITGAL, ITGAM, ITGAV, ITGAX, ITGB2, ITGB3, ITPR1,
ITPR2, ITPR3, IZUMO1, KCNAB2, LAIR1, LAMP1, LAMP2, LAMTOR1, LAMTOR2, LAMTOR3, LGALS3, LHFPL2, LILRA3, LILRB2, LILRB3, LPCAT1, LY6G6F, MAGT1, MANBA, MCEMP1, MGAM, MGST1, MLEC, MME, MMP24,
MOSPD2, MOXD1, MOXD2P, MS4A3, NBEAL2, NCKAP1L, NCSTN, NDUFC2, NFAM1, NFASC, NRAS, OLR1, ORMDL3, P2RX1, PAM, PCDH7, PCSK4, PECAM1, PGRMC1, PHACTR2, PIGR, PKP1, PLAU, PLAUR, PLD1,
PRCP, PSAP, PSEN1, PTAFR, PTPRB, PTPRC, PTPRJ, PTPRN2, RAB10, RAB14, RAB18, RAB24, RAB26, RAB27B, RAB31, RAB37, RAB3A, RAB3D, RAB44, RAB4B, RAB5B, RAB5C, RAB6A, RAB7A, RAB9B,
RAC1, RAP1A, RAP1B, RAP2B, RAP2C, RHOA, RHOF, RHOG, SCAMP1, SELL, SELP, SERPINA5, SERPINB10, SERPINB12, SERPINB6, SGCG, SIGLEC14, SIGLEC5, SIGLEC9, SIRPA, SIRPB1, SLC11A1, SLC15A4, SLC18A2, SLC18B1,
SLC27A2, SLC2A3, SLC2A5, SLC30A2, SLC30A5, SLC30A8, SLC44A2, SLCO4C1, SNAP23, SNAP25, SNAP29, SNCA, SPACA1, SPACA3, SPAM1, SPARC, SRI, STBD1, STING1, STK10, STOM, SURF4, SVIP, SYCN, SYNGR1,
SYT4, SYTL4, TARM1, TBC1D10C, TCIRG1, TEKT3, TICAM2, TLR2, TMBIM1, TMC6, TMED10, TMED2, TMEM179B, TMEM184A, TMEM63A, TMEM95, TMX3, TNFRSF1B, TOM1, TSPAN14, TYROBP, UBR4, VAMP1, VAMP2, VAMP7,
VAMP8, VAPA, VNN1, VPS13B, VPS35L
